Set: CP-459632
Species: Homo sapiens
Database: Harmonizome dataset DGIdb Drug Targets 2026
Link: https://dgidb.org/results?searchType=drug&searchTerms=CP-459632
Set type: drug
Association: protein-drug associations by data aggregation and curation
Measurement: association by data aggregation

Genes (8):
TIE1, FGFR4, FGFR2, FLT4, FLT1, FGFR3, FGFR1, KDR
